Organism: Homo sapiens
Source: ChEA3 tissue library, cervix
Content: genes co-expressed with the factor in samples of this tissue

Co-expressed genes (300):
FGF7, WT1, MAPK10, SALL1, AC026369.1, GPC6, SYNDIG1, FMOD, ZEB1, PCDHA6, CD248, CNTN4, COL1A2, RASL12, PDZRN3, HSPB6, PWWP3B, PCDHGA3, SNAP91, PRRX1, PLAAT5, COL14A1, PLPP4, FRZB, ANGPTL2,
CPXM1, KERA, LCNL1, LRFN5, COL24A1, PCDHB5, WNT2, HFM1, DCN, RNF144A, SERPINF1, SLC2A10, MAP1A, NDN, VAT1L, BTNL2, METTL24, HYDIN2, HOXD13, SNX9, CXCL12, HEPH, OLFML3, PCDHGB4, C1S,
NIPAL2, ADAM33, TMOD1, RSPO1, XPNPEP2, RBM24, CAPN6, C1R, SLC40A1, TRHDE, PDGFRA, TBC1D3E, PCDHA7, HPSE2, CYBRD1, DCAF12L2, NLGN1, AMOT, GSC, RP11-578F21.10, PCDHGB7, MMP2, PCDHB3, HOXD12, LRCH2,
TFAP2D, SELENOP, LIMS4, ABCA6, ATP5PBP5, SERPING1, CTSO, MICU3, SPHKAP, ACSS3, FAM20A, KDR, CEMIP, LUM, ANPEP, ISLR, PAMR1, PCDHGA4, MAF, STON1, TMEM132D, MEDAG, EVX2, MAGEH1, GNA14,
PCDHGA2, SMPDL3A, GPRASP1, PAM, MXRA8, CTSK, LOC100421166, KCND2, TCEAL2, COL6A3, AKAP19, USP9YP21, TPST1, MAN1A1, DOK5, MASP1, EFEMP2, MMP16, RET, CDH11, FAP, ABCA9, SPON2, C14orf132, CNRIP1,
CDO1, ZNF502, NEFM, BCL2L10, BRINP1, SFRP1, SNCAIP, ADAMTS5, ABCA8, FAM162B, SLC7A8, MEGF10, TCEAL7, EMILIN1, PCDHA3, SGCD, CYS1, ZCCHC24, FAM131B, PCDHGB2, RAB23, MAGED4B, PCDHA8, XG, CNTNAP3P1,
PCDHGA11, DIXDC1, GOLGA6L5P, TMEM204, WIPI1, DPP4, ITM2B, GPNMB, PCDHGA12, PURG, MTCL3, ZMAT4, OLFML2B, FGF10, RHOQ, HOXA13, ZNF454, MAP6, RP11-798K23.5, GRIA3, PCDHB7, TMSB15A, CLIP3, HGF, C1QTNF7,
DIRC1, PNMA8B, TMEM200A, WBP1L, LRRN1, GTF2IP4, EBF3, KCNK2, H2BW2, TRPC4, THBS2, ANKRD35, TAC1, TMEM35A, GPRASP2, RXFP1, LRRC66, ZNF135, DACT1, PTGDR, RP11-703I16.3, DCHS1, IRS1, S1PR3, GNG8,
KANK2, LAYN, NPR2, SOBP, TSHZ3, TRO, FOXO1, DRD1, TMEM150C, PDGFD, RBMXP4, FNDC4, FAIM2, ZNF521, EPHB6, CRHR1, TMEM100, PROS1, COL6A2, MFGE8, TIMP2, TSPYL5, RAB9B, PTGFR, NR2F2,
AXIN2, HSD17B14, AEBP1, TENM4, CALD1, TEK, KLF17P2, ESR1, C1QTNF5, TWIST1, MLPH, LPAR1, ARMCX3, CCDC178, CDH13, PTGES3P1, FBLN1, LRRN4CL, SSC5D, SGIP1, C8orf48, PENK, CLIC4, PCDHA2, TMEM252,
ARMCX1, SERINC1, NFATC4, VCAN, AC018892.3, CORO2B, APPL2, HAND2, DIP2C, BOC, COLEC12, PTGER2, LL0XNC01-240C2.1, MAGED4, RP11-578O24.2, EMILIN2, NAP1L3, AGTR1, TMEM215, MGP, PCDHB4, FAT3, BACE1, PRR16, KIAA1755,
TRPA1, DUSP26, TUBA1A, MDK, SERP2, CLMP, MDFIC, THY1, NRP2, PDGFRB, RASSF3, RND3, CTHRC1, MYZAP, ST8SIA2, GPR137B, PKIG, IL6ST, S1PR1, PBXIP1, TCF4, MMP23A, MFAP5, FAM90A11, ST6GALNAC5

Transcription factor: ZIM2 (zinc finger imprinted 2)
